Organism: Homo sapiens
Source: Harmonizome dataset HPO Gene-Disease Associations
Set type: phenotype
Association: gene-phenotype associations by mapping disease genes to disease phenotypes
Measurement: association by data aggregation

Genes (24):
MT-ND6 TSHR MT-CO1 GP1BB MT-ND5 MT-ND4 MT-TL1 MT-CO3 THRB MT-TQ MT-TS1 GNAS HIRA ARVCF TBX1 UFD1 COMT MT-TW MT-TH MT-CO2 MT-ND1 MT-TS2 MT-TF PTEN

Gene list: hyperthyroidism
A thyroid gland disease that involves an over production of thyroid hormone. (Human Disease Ontology, DOID_7998)
Link: http://compbio.charite.de/hpoweb/showterm?id=HP:0000836
